# Leukemia_Ueno09_26genes

Organism: Homo sapiens
Source: GeneSigDB
Tissue: Leukemia
Study organism: Human
Platform: Illumina HumanWG 6 V1
Source paper: PMID 19749795, Table21

Table 2. Changes in cell cycle-related genes after PU.1 induction

Genes (18):
- CCNA1 (cyclin A1)
- CDK7 (cyclin dependent kinase 7)
- CCNH (cyclin H)
- CCNB3 (cyclin B3)
- CCND1 (cyclin D1)
- CCNE1 (cyclin E1)
- CCND3 (cyclin D3)
- CCNE2 (cyclin E2)
- E2F2 (E2F transcription factor 2)
- CCNB1 (cyclin B1)
- CCND2 (cyclin D2)
- CDK4 (cyclin dependent kinase 4)
- E2F1 (E2F transcription factor 1)
- CDK6 (cyclin dependent kinase 6)
- CDK2 (cyclin dependent kinase 2)
- CCNB2 (cyclin B2)
- RB1 (RB transcriptional corepressor 1)
- CCNA2 (cyclin A2)
